Transcription factor: HSF5 (heat shock transcription factor 5)
Species: Homo sapiens
Database: ChEA3 tissue library, upper GI
Content: genes co-expressed with the factor in samples of this tissue

Co-expressed genes (300):
ABCB10P3, ART2P, TCP10L3, IFNA13, RP11-560O20.1, DUX4L34, RP11-313I2.5, OR6C76, AC004069.1, ABCB10P1, OR6C64P, AK6P1, TRIM77BP, NT5CP1, OR2W6P, NACAP2, OR4D10, TCP10L2, OR4E1, RPL23AP95, OR6C6, RP11-404G16.2, RS1, RPL21P54, CALCA,
PNPT1P2, FMO11P, EIF3KP1, ZNF723, OC90, CACNG7, RP11-430C1.2, SRRM1P2, RPL7P5, RP4-791C19.1, TINAG, RP11-81M19.1, NPM1P23, RPL19P20, HIPK4, ADGRA1, RP13-488H8.1, TRGC1, PCP4, RP11-310H4.6, MMP20, TRIM49D2, TAS2R13, MTND5P1, TAFA4,
RP11-428I12.1, KCNG2, CCDC177, RPL7L1P10, RP11-234N17.1, RP11-163O19.10, DDX18P6, PLAAT1, AC093162.5, LRRIQ3, EEF1A1P7, ANO4, RPS26P11, PSMD10P3, RPL12P30, AC124312.1, AL691477.1, SMCO1, ADRA2B, HYDIN2, RLIMP1, NKAIN2, LARP4P, RPS3AP14, ADRA2A,
GPC5, RPS12P5, CDH20, KRT18P55, MED6P1, C11orf87, RPLP1P11, RP11-379B18.1, PDZRN4, RP11-58H15.3, RP11-32A1.2, RPL17P35, RP11-449I17.9, RP13-492C18.2, XKRX, RP11-747H12.5, OR13D3P, AC012306.2, RP11-419N10.5, RP11-500M10.1, TNRC18P2, RP11-176H8.3, SYT3, PCDHGA2, LLNLF-18A12.1,
RP11-55C6.1, ANKRD19P, IL12B, SPIC, RFKP2, RP11-10I6.2, MANSC4, RP11-64K10.1, RP11-13A1.2, RBBP4P5, PPM1J, RP11-310K10.1, HNRNPCP3, RP11-72M10.4, RP11-430K21.2, TFAMP2, RPL12P46, ASIC2, RP11-575G13.3, RPL6P12, RP11-388G3.1, RPL7AP25, DPP3P2, GTF2IP2, TRMT112P4,
BX682235.1, OR6C72P, GPATCH11P1, PIGFP1, RP11-588H23.5, SPATA3, TMEM184C, NDUFB8P2, FBXO2, RP11-159H10.1, CYP2C44, AL133244.1, TPI1P2, IGLV1-62, MRPS33P2, OR4A3P, RP11-484D4.3, GZMOP, LRIT3, MTND4P4, IFNA11P, IL7, RPS4XP12, GUCY2GP, CYCSP20,
RP11-1277H1.3, ZP4, KBTBD8, NRXN2, SPATA31D4, RP1-292L20.2, RP13-347D8.1, GABRQ, RP11-278L15.4, AC069063.1, SLC22A6, KRT18P33, RP11-1084J3.3, SPATA31D3, CHCHD2P1, OR7E25P, OR5F1, RP11-68D16.2, RP5-965K10.3, TRAV26-1, DPPA5, TMOD4, CCNP, OR7E156P, RP11-1217F2.17,
RP11-178C3.6, AC007679.4, RP11-419M24.1, LENEP, RP11-120I21.3, RP11-331F4.1, MTND4P15, GGTLC3, AC105342.1, OR1X5P, UBTFL6, OR7E110P, DCAF13P2, HMGB1P25, PKD2L1, RP11-693I21.1, PRKG2, HSPD1P18, FAM81B, RP11-96K14.1, GUSBP12, TAS1R2, RP11-728D14.6, RP5-944M2.4, RP11-421H10.2,
IFNA6, LL22NC03-88E1.17, SYNDIG1L, RYR3, PSMC1P7, ASB9P1, MARK2P6, ZNF444P1, RPS3AP54, RP11-97F8.1, RP11-712B9.5, MRPL42P2, RPS4Y2, RP11-795H16.2, RPL31P47, OR4A19P, RP11-212D19.5, SBSPON, RP11-43A1.1, CH17-140K24.8, CARD18, RP1-57E3.1, RP11-196D18.2, ZNF519P1, ADAM18,
NPM1P38, PLET1, RP11-134C1.1, RP5-1053E7.2, TOPAZ1, CTAGE13P, LY6G6F, RP11-120K18.3, DGKK, RP11-220H4.2, DEFB4A, ACTL9, ADAMTS6, RP11-307N16.7, OR4X1, CTD-2623H2.7, CACNA1E, RP5-991C6.2, OR51V1, TRIM51HP, BOLA2P3, C12orf71, KRT18P52, XCR1, MRPL42P3,
PCLO, MTCO2P8, MTND5P16, RP11-79C23.1, RP4-775D17.1, RP11-440D17.2, KRT222, DEFB4B, HLA-DPA3, RIOK2, FAM177A1P1, PYHIN5P, H2AB3, SPATA31A6, GPALPP1, RP11-804F13.2, AC011242.5, ZNF791, CUL5, RPL29P32, SMARCE1P1, OR2S1P, RAB3B, RP11-398A8.2, RPL37AP8,
TPTE2P4, RP11-45P22.2, RP11-240E2.2, H4C10P, GPN3P1, DCC, RP11-876F14.2, MT1F, WNT1, KRTAP8-3P, RP11-489M13.1, RP11-578F21.4, PPFIBP2, SMAP1, RPS10P21, VN1R36P, MTND2P6, RP11-235G24.2, OR9A4, RPS3AP41, RP11-128A6.3, DRC5, USP9YP36, RP11-125F14.2, RP11-1217F2.20
